Organism: Mus musculus
Source: Enrichr library MGI Mammalian Phenotype Level 4 2024
Set type: genes associated with a phenotype
Resource: http://www.informatics.jax.org/

Genes (9):
Acvrl1, Braf, Chga, Pdc, Kl, Vav2, Vav3, Slc6a2, Aldh7a1

Gene list: Increased Circulating Noradrenaline Level MP:0005665
